Structure: main olfactory bulb (part 4 of 8)
Species: Mus musculus
Database: Alliance of Genome Resources curated wild-type expression
Identifier: EMAPA:32809
Parent terms: part of olfactory lobe
Child terms with annotated genes: nucleus of lateral olfactory tract (15); main olfactory bulb subependymal zone (12); taenia tecta (13); main olfactory bulb layer (474)
Aspect: anatomical structure

Genes expressed here, continued:
- Gap43: (TS25, immunohistochemistry) PMID:17131403; (TS21, immunohistochemistry) PMID:20881139; 7 more
- Gapdh: (TS22, RNA in situ) PMID:14681479
- Gars1 (glycyl-tRNA synthetase 1): (TS22, RNA in situ) PMID:14681479
- Gart: (TS22, RNA in situ) PMID:14681479
- Gas1: (TS22, RNA in situ) PMID:14681479; (TS28, RT-PCR); 2 more
- Gas5: (TS22, RNA in situ) PMID:14681479
- Gata2: (TS22, RNA in situ) PMID:14681479
- Gata6: (TS28, RNA in situ) PMID:16602821; (TS23, RNA in situ) PMID:16602821
- Gba1: (TS22, RNA in situ) PMID:14681479
- Gbe1: (TS22, RNA in situ) PMID:14681479
- Gbgt1 (globoside alpha-1,3-N-acetylgalactosaminyltransferase 1): (TS22, RNA in situ) PMID:14681479
- Gbp2: (TS22, RNA in situ) PMID:14681479
- Gcat: (TS22, RNA in situ) PMID:14681479
- Gcdh: (TS28, RT-PCR)
- Gch1: (TS22, RNA in situ) PMID:14681479
- Gck: (TS28, RT-PCR)
- Gcm2: (TS23, RNA in situ) PMID:16602821; (TS28, RNA in situ) PMID:16602821
- Gcnt1: (TS22, RNA in situ) PMID:14681479
- Gcsam: (TS28, RT-PCR)
- Gcsh: (TS22, RNA in situ) PMID:14681479
- Gdf10: (TS22, RNA in situ) PMID:34321999
- Gdf15: (TS28, RT-PCR) PMID:10524241
- Gdi1: (TS27, RNA in situ) PMID:7543319
- Gdi2: (TS27, RNA in situ) PMID:7543319; (TS22, RNA in situ) PMID:14681479
- Gdnf: (TS28, RNA in situ) PMID:16602821; (TS28, RT-PCR)
- Gemin2: (TS28, RNA in situ) PMID:16602821; (TS23, RNA in situ) PMID:16602821
- Gfap: (TS28, RNA in situ) PMID:16602821; (TS28, immunohistochemistry) PMID:23229862; 5 more
- Gfpt1: (TS22, RNA in situ) PMID:14681479
- Gfra1: (TS22, RNA in situ) PMID:34321999
- Ggt7: (TS22, RNA in situ) PMID:14681479
- Ghitm: (TS22, RNA in situ) PMID:14681479
- Ghr: (TS23, RNA in situ) PMID:16602821; (TS28, RT-PCR); 1 more
- Ghrh: (TS28, RT-PCR)
- Gins1: (TS22, RNA in situ) PMID:14681479
- Gipc1 (GIPC PDZ domain containing family, member 1): (TS22, immunohistochemistry) PMID:10414980; (TS27, western) PMID:10414980
- Gja1 (gap junction protein, alpha 1): (TS22, RNA in situ) PMID:14681479
- Gja4: (TS23, RNA in situ) PMID:16602821; (TS28, RNA in situ) PMID:16602821
- Gjc2: (TS28, northern) PMID:11501764
- Gjd2: (TS21, RNA in situ) PMID:11117498; (TS28, northern) PMID:11501764; 1 more
- Gla (galactosidase, alpha): (TS28, RT-PCR)
- Glcci1 (glucocorticoid induced transcript 1): (TS24, RNA in situ) PMID:28744915; (TS26, RNA in situ) PMID:28744915
- Glce: (TS28, RNA in situ) PMID:16602821; (TS23, RNA in situ) PMID:16602821
- Gldc: (TS22, RNA in situ) PMID:14681479; (TS23, RNA in situ) PMID:16602821; 1 more
- Gle1: (TS27, RNA in situ) PMID:16033648
- Gli1: (TS28, RNA in situ) PMID:16602821
- Gli2: (TS23, RNA in situ) PMID:16602821; (TS21, RNA in situ) PMID:21194568; 1 more
- Gli3: (TS23, RNA in situ) PMID:16602821; (TS28, RNA in situ) PMID:16602821
- Glo1: (TS23, RNA in situ) PMID:16602821; (TS28, RNA in situ) PMID:16602821
- Glra3 (glycine receptor, alpha 3 subunit): (TS28, RT-PCR)
- Glrb: (TS22, RNA in situ) PMID:14681479
- Glrp1: (TS28, RT-PCR)
- Glrx2: (TS22, RNA in situ) PMID:14681479
- Gls: (TS22, RNA in situ) PMID:14681479; (TS22, RNA in situ) PMID:34321999
- Glud1: (TS28, RNA in situ) PMID:16602821; (TS23, RNA in situ) PMID:16602821; 1 more
- Glul: (TS22, RNA in situ) PMID:14681479
- Glycam1: (TS23, RNA in situ) PMID:16602821; (TS28, RNA in situ) PMID:16602821
- Gm20186: (TS22, RNA in situ) PMID:14681479
- Gm40264: (TS28, RNA in situ) PMID:28335007
- Gm4129: (TS23, RNA in situ) PMID:16602821; (TS28, RNA in situ) PMID:16602821
- Gmppa: (TS28, RNA in situ) PMID:16602821; (TS23, RNA in situ) PMID:16602821
- Gmppb: (TS22, RNA in situ) PMID:14681479
- Gmpr2: (TS22, RNA in situ) PMID:14681479
- Gmps (guanine monophosphate synthetase): (TS22, RNA in situ) PMID:14681479
- Gna12: (TS28, RNA in situ) PMID:16602821; (TS23, RNA in situ) PMID:16602821
- Gna13: (TS28, RNA in situ) PMID:16602821; (TS23, RNA in situ) PMID:16602821
- Gnai1: (TS27, RT-PCR) PMID:26755700
- Gnai2: (TS27, RT-PCR) PMID:26755700; (TS22, RNA in situ) PMID:14681479
- Gnai3: (TS27, RT-PCR) PMID:26755700
- Gnao1: (TS27, RT-PCR) PMID:26755700; (TS28, immunohistochemistry) PMID:18729205; 1 more
- Gnaq: (TS28, RNA in situ) PMID:16602821; (TS23, RNA in situ) PMID:16602821
- Gnas: (TS28, RNA in situ) PMID:16602821; (TS23, RNA in situ) PMID:16602821
- Gnb1: (TS28, RT-PCR)
- Gnb1l: (TS28, RT-PCR) PMID:14614146
- Gng13: (TS28, RNA in situ) PMID:33057964
- Gng7: (TS28, RNA in situ) PMID:16602821
- Gnpat: (TS22, RNA in situ) PMID:14681479
- Gnrh1: (TS21, immunohistochemistry) PMID:7813040; (TS21, immunohistochemistry) PMID:17959774; 4 more
- Golga4: (TS22, RNA in situ) PMID:14681479
- Got1: (TS22, RNA in situ) PMID:14681479
- Got2: (TS22, RNA in situ) PMID:14681479
- Gp1bb: (TS23, RNA in situ) PMID:16602821; (TS28, RNA in situ) PMID:16602821
- Gpam: (TS22, RNA in situ) PMID:14681479
- Gpank1: (TS27, RNA in situ) PMID:16033648
- Gpatch1: (TS27, RNA in situ) PMID:16033648
- Gpatch4: (TS27, RNA in situ) PMID:16033648
- Gpd2: (TS22, RNA in situ) PMID:14681479
- Gphn: (TS28, RNA in situ) PMID:16602821; (TS23, RNA in situ) PMID:16602821
- Gpi1: (TS22, RNA in situ) PMID:14681479
- Gpr101: (TS22, RNA in situ) PMID:14681479
- Gpr151: (TS28, RT-PCR)
- Gpr158: (TS23, RNA in situ) PMID:16602821; (TS28, RNA in situ) PMID:16602821
- Gpr183: (TS28, RNA in situ) PMID:16602821
- Gpr19 (G protein-coupled receptor 19): (TS28, RT-PCR)
- Gpr3 (G-protein coupled receptor 3): (TS28, RT-PCR)
- Gpr37: (TS28, RT-PCR); (TS23, RNA in situ) PMID:16602821
- Gpr50: (TS28, RT-PCR) PMID:22860215; (TS26, RT-PCR) PMID:22860215
- Gpr6: (TS28, RT-PCR); (TS23, RNA in situ) PMID:16602821; 1 more
- Gpr65: (TS28, RT-PCR)
- Gpr83: (TS28, RT-PCR)
- Gpr88: (TS22, RNA in situ) PMID:14681479
- Gprin1: (TS28, immunohistochemistry) PMID:18729205; (TS23, RNA in situ) PMID:18729205; 1 more
- Gpt (glutamic pyruvic transaminase, soluble): (TS22, RNA in situ) PMID:14681479
- Gpt2: (TS22, RNA in situ) PMID:14681479
- Gpx1: (TS22, RNA in situ) PMID:14681479
- Gpx6: (TS22, RNA in situ) PMID:14681479
- Gpx8: (TS22, RNA in situ) PMID:14681479
- Grb2: (TS28, RT-PCR)
- Grhl1 (grainyhead like transcription factor 1): (TS23, RNA in situ) PMID:16602821; (TS28, RNA in situ) PMID:16602821
- Gria1 (glutamate receptor, ionotropic, AMPA1 (alpha 1)): (TS22, RNA in situ) PMID:17953485; (TS22, RNA in situ) PMID:14681479; 1 more
- Gria2: (TS28, RNA in situ) PMID:16602821; (TS28, RT-PCR); 1 more
- Gria3: (TS28, RT-PCR)
- Gria4: (TS28, RT-PCR)
- Grid1: (TS28, RNA in situ) PMID:16602821; (TS23, RNA in situ) PMID:16602821; 2 more
- Grid2: (TS28, RT-PCR)
- Grik1: (TS22, RNA in situ) PMID:14681479
- Grik2: (TS28, RT-PCR)
- Grik5: (TS28, RT-PCR)
- Grin1: (TS22, RNA in situ) PMID:17953485; (TS22, RNA in situ) PMID:14681479; 3 more
- Grin2a: (TS28, RT-PCR); (TS28, RNA in situ) PMID:16602821; 1 more
- Grin2b: (TS28, RT-PCR); (TS28, RNA in situ) PMID:16602821; 1 more
- Grin2c: (TS23, RNA in situ) PMID:16602821; (TS28, RT-PCR); 1 more
- Grin3b: (TS23, RNA in situ) PMID:16602821; (TS28, RNA in situ) PMID:16602821
- Grk2: (TS28, RNA in situ) PMID:16602821
- Grk3 (G protein-coupled receptor kinase 3): (TS28, RNA in situ) PMID:16602821
- Grk5: (TS28, RT-PCR)
- Grm1: (TS21, immunohistochemistry) PMID:9742149; (TS28, RNA in situ) PMID:19580868; 6 more
- Grm3 (glutamate receptor, metabotropic 3): (TS22, RNA in situ) PMID:14681479; (TS22, RNA in situ) PMID:17953485; 2 more
- Grm4: (TS28, RNA in situ) PMID:16602821
- Grm5: (TS28, RNA in situ) PMID:16602821
- Grm7: (TS28, RT-PCR); (TS28, knock-in reporter)
- Grm8 (glutamate receptor, metabotropic 8): (TS28, RT-PCR); (TS28, RNA in situ) PMID:16602821; 2 more
- Grtp1: (TS28, RNA in situ) PMID:16602821
- Gsc2: (TS28, RNA in situ) PMID:16602821; (TS23, RNA in situ) PMID:16602821
- Gsdme: (TS28, RT-PCR)
- Gsk3a: (TS23, RNA in situ) PMID:16602821; (TS28, RNA in situ) PMID:16602821
- Gsk3b: (TS23, RNA in situ) PMID:16602821; (TS28, western) PMID:12065620; 2 more
- Gsn: (TS23, RNA in situ) PMID:16602821; (TS22, RNA in situ) PMID:14681479; 1 more
- Gsta4: (TS22, RNA in situ) PMID:14681479
- Gstm2 (glutathione S-transferase, mu 2): (TS23, RNA in situ) PMID:16602821; (TS28, RNA in situ) PMID:16602821; 1 more
- Gstm5: (TS22, RNA in situ) PMID:14681479
- Gstm7 (glutathione S-transferase, mu 7): (TS28, RNA in situ) PMID:16602821
- Gstp1: (TS23, RNA in situ) PMID:16602821; (TS28, RNA in situ) PMID:16602821; 1 more
- Gstp2: (TS22, RNA in situ) PMID:14681479
- Gstt2 (glutathione S-transferase, theta 2): (TS28, RT-PCR)
- Gsx1: (TS22, RNA in situ) PMID:14681479; (TS28, RT-PCR); 1 more
- Gsx2: (TS22, RT-PCR) PMID:18799682
- Gtf2e1: (TS22, RNA in situ) PMID:14681479
- Gtf2ird1: (TS27, immunohistochemistry) PMID:12971990; (TS26, knock-in reporter) PMID:17239664; 1 more
- Gtf3c2: (TS22, RNA in situ) PMID:14681479
- Gtpbp2: (TS23, RNA in situ) PMID:16602821; (TS28, RNA in situ) PMID:16602821
- Guca1a: (TS23, RNA in situ) PMID:16602821; (TS28, RNA in situ) PMID:16602821
- Gucy1a1: (TS22, RNA in situ) PMID:14681479
- Gucy1b1: (TS22, RNA in situ) PMID:14681479
- Guk1: (TS22, RNA in situ) PMID:14681479
- Gusb: (TS22, RNA in situ) PMID:14681479
- Gys1: (TS22, RNA in situ) PMID:14681479
- H1f10: (TS27, immunohistochemistry) PMID:28766996
- H2-Aa: (TS28, RNA in situ) PMID:16602821; (TS23, RNA in situ) PMID:16602821
- H2-D1 (histocompatibility 2, D region locus 1): (TS28, RT-PCR)
- H2-DMa: (TS28, RT-PCR)
- H2-DMb1: (TS28, RT-PCR)
- H2bc4: (TS22, RNA in situ) PMID:14681479
- Habp4: (TS23, RNA in situ) PMID:16602821; (TS28, RNA in situ) PMID:16602821
- Hacd3: (TS28, RNA in situ) PMID:16602821; (TS23, RNA in situ) PMID:16602821
- Hacd4: (TS23, RNA in situ) PMID:16602821; (TS28, RNA in situ) PMID:16602821
- Hace1: (TS23, RNA in situ) PMID:16602821; (TS28, RNA in situ) PMID:16602821
- Hacl1: (TS28, RNA in situ) PMID:16602821; (TS23, RNA in situ) PMID:16602821
- Hadh: (TS28, RT-PCR)
- Hadha: (TS22, RNA in situ) PMID:14681479
- Hagh (hydroxyacyl glutathione hydrolase): (TS22, RNA in situ) PMID:14681479
- Hap1: (TS22, RNA in situ) PMID:14681479
- Hars1: (TS28, RT-PCR); (TS22, RNA in situ) PMID:14681479
- Has2: (TS22, RNA in situ) PMID:14681479
- Haus6: (TS22, RNA in situ) PMID:14681479
- Hbb-bs: (TS28, RNA in situ) PMID:16602821; (TS23, RNA in situ) PMID:16602821
- Hbq1a: (TS28, knock-in reporter) PMID:24194600
- Hccs (holocytochrome c synthetase): (TS28, RT-PCR)
- Hcfc2: (TS23, RNA in situ) PMID:16602821; (TS28, RNA in situ) PMID:16602821
- Hcrt: (TS28, RNA in situ) PMID:16602821
- Hcrtr1: (TS28, RT-PCR)
- Hdac1: (TS28, immunohistochemistry) PMID:18651664; (TS28, western) PMID:28337219; 2 more
- Hdac10: (TS28, RNA in situ) PMID:16602821; (TS23, RNA in situ) PMID:16602821
- Hdac2: (TS28, immunohistochemistry) PMID:18651664; (TS28, RNA in situ) PMID:16602821; 2 more
- Hdac3: (TS23, RNA in situ) PMID:16602821; (TS28, RNA in situ) PMID:16602821; 1 more
- Hdac5: (TS28, RNA in situ) PMID:16602821; (TS23, RNA in situ) PMID:16602821
- Hdac6: (TS23, RNA in situ) PMID:16602821; (TS28, RNA in situ) PMID:16602821
- Hddc3: (TS23, RNA in situ) PMID:16602821; (TS28, RNA in situ) PMID:16602821
- Hecw1: (TS22, RNA in situ) PMID:14681479
- Herc3: (TS23, RNA in situ) PMID:16602821
- Hes1: (TS26, RNA in situ) PMID:21194568; (TS23, RNA in situ) PMID:16602821; 4 more
- Hes3: (TS22, RNA in situ) PMID:14681479
- Hes5: (TS23, RNA in situ) PMID:16602821; (TS28, RNA in situ) PMID:16602821
- Hes6: (TS28, RNA in situ) PMID:16602821; (TS23, RNA in situ) PMID:16602821; 2 more
- Hexb (hexosaminidase B): (TS22, RNA in situ) PMID:14681479
- Hey1: (TS23, RNA in situ) PMID:32857879; (TS22, RNA in situ) PMID:32857879
- Hgd: (TS22, RNA in situ) PMID:14681479
- Hgf: (TS23, RNA in situ) PMID:16602821; (TS28, RNA in situ) PMID:16602821; 1 more
- Hgh1: (TS23, RNA in situ) PMID:16602821; (TS28, RNA in situ) PMID:16602821
- Hgs: (TS28, RNA in situ) PMID:15226823
- Hgsnat (heparan-alpha-glucosaminide N-acetyltransferase): (TS28, RNA in situ) PMID:16602821
- Hhex: (TS28, RNA in situ) PMID:16602821; (TS23, RNA in situ) PMID:16602821
- Hibadh: (TS28, RNA in situ) PMID:16602821
- Hif1a: (TS28, RNA in situ) PMID:16602821; (TS23, RNA in situ) PMID:16602821
- Hip1r: (TS23, RNA in situ) PMID:24712472; (TS25, RNA in situ) PMID:24712472
- Hipk2: (TS22, RNA in situ) PMID:14681479
- Hira: (TS28, RNA in situ) PMID:16602821; (TS28, immunohistochemistry) PMID:14614146; 2 more
- Hivep2: (TS21, RNA in situ) PMID:14624490
- Hk1: (TS22, RNA in situ) PMID:14681479
- Hk2 (hexokinase 2): (TS22, RNA in situ) PMID:14681479
- Hlf: (TS22, RNA in situ) PMID:14681479
- Hmcn1: (TS28, RT-PCR) PMID:23090063
- Hmg20a: (TS27, RNA in situ) PMID:15618518
- Hmgb1: (TS27, RNA in situ) PMID:15618518; (TS28, immunohistochemistry) PMID:12609598
- Hmgb2: (TS27, RNA in situ) PMID:15618518; (TS21, RNA in situ) PMID:21194568
- Hmgb3: (TS27, RNA in situ) PMID:15618518
- Hmgcll1: (TS22, RNA in situ) PMID:14681479
- Hmgcs1 (3-hydroxy-3-methylglutaryl-Coenzyme A synthase 1): (TS22, RNA in situ) PMID:14681479
- Hmgn1: (TS22, RNA in situ) PMID:14681479
- Hmox2: (TS22, RNA in situ) PMID:14681479
- Hnrnpa1: (TS27, RNA in situ) PMID:16033648
- Hnrnpa3: (TS27, RNA in situ) PMID:16033648
- Hnrnpab: (TS23, RNA in situ) PMID:16602821; (TS27, RNA in situ) PMID:16033648; 1 more
- Hnrnpc: (TS27, RNA in situ) PMID:16033648
- Hnrnpd: (TS23, RNA in situ) PMID:16602821; (TS28, RNA in situ) PMID:16602821
- Hnrnpdl: (TS27, RNA in situ) PMID:16033648; (TS22, RNA in situ) PMID:14681479; 1 more
- Hnrnph2: (TS27, RNA in situ) PMID:16033648
- Hnrnph3: (TS23, RNA in situ) PMID:16602821; (TS28, RNA in situ) PMID:16602821
- Hnrnpk (heterogeneous nuclear ribonucleoprotein K): (TS27, RNA in situ) PMID:16033648
- Hnrnpl: (TS27, RNA in situ) PMID:16033648
- Hnrnpll: (TS27, RNA in situ) PMID:16033648
- Hnrnpr: (TS27, RNA in situ) PMID:16033648
- Homer1: (TS22, immunohistochemistry) PMID:32070057; (TS22, RNA in situ) PMID:14681479; 2 more
- Homer2: (TS22, RNA in situ) PMID:32070057; (TS22, RNA in situ) PMID:34321999; 1 more
- Homer3: (TS22, RNA in situ) PMID:32070057; (TS22, immunohistochemistry) PMID:32070057
- Hopx: (TS22, RNA in situ) PMID:34321999
- Hoxa2: (TS22, RNA in situ) PMID:14681479
- Hoxa7: (TS27, RNA in situ) PMID:15618518
- Hoxa9 (homeobox A9): (TS23, RNA in situ) PMID:16602821; (TS27, RNA in situ) PMID:15618518; 1 more
- Hoxc5: (TS28, RNA in situ) PMID:16602821; (TS23, RNA in situ) PMID:16602821
- Hoxd10: (TS22, RNA in situ) PMID:14681479
- Hpgds: (TS22, RNA in situ) PMID:14681479
- Hprt1: (TS28, RNA in situ) PMID:16602821; (TS22, RNA in situ) PMID:14681479; 1 more
- Hs3st1: (TS22, RNA in situ) PMID:14681479
- Hs3st2 (heparan sulfate (glucosamine) 3-O-sulfotransferase 2): (TS22, RNA in situ) PMID:14681479
- Hs3st3a1 (heparan sulfate (glucosamine) 3-O-sulfotransferase 3A1): (TS22, RNA in situ) PMID:14681479
- Hs3st3b1: (TS22, RNA in situ) PMID:14681479
- Hs3st4: (TS22, RNA in situ) PMID:14681479
- Hs3st5: (TS22, RNA in situ) PMID:34321999
- Hs6st1: (TS22, RNA in situ) PMID:14681479
- Hsd17b10: (TS22, RNA in situ) PMID:14681479
- Hsd17b4: (TS22, RNA in situ) PMID:14681479
- Hsd3b1: (TS22, RNA in situ) PMID:14681479
- Hsd3b4: (TS22, RNA in situ) PMID:14681479
- Hsd3b8: (TS22, RNA in situ) PMID:14681479
- Hsd3b9: (TS22, RNA in situ) PMID:14681479
- Hsp90ab1: (TS23, RNA in situ) PMID:16602821; (TS28, RNA in situ) PMID:16602821
- Hspa12a: (TS28, RNA in situ) PMID:16602821
- Hspa12b: (TS28, RNA in situ) PMID:16602821; (TS23, RNA in situ) PMID:16602821
- Hspa1l: (TS28, RT-PCR)
- Hspa4l: (TS28, RT-PCR)
- Hspa5: (TS28, RT-PCR)
- Hspb1: (TS28, RT-PCR)
- Hspb7: (TS22, RNA in situ) PMID:14681479
- Hspb8: (TS22, RNA in situ) PMID:14681479
- Hspg2: (TS28, RT-PCR); (TS25, immunohistochemistry) PMID:18570250
- Hsph1: (TS28, RT-PCR)
- Htr1a (5-hydroxytryptamine (serotonin) receptor 1A): (TS28, RNA in situ) PMID:16602821; (TS28, RT-PCR)
- Htr1b (5-hydroxytryptamine (serotonin) receptor 1B): (TS28, RT-PCR); (TS24, RNA in situ) PMID:16824687; 2 more
- Htr1d: (TS23, RNA in situ) PMID:16602821; (TS28, RT-PCR); 1 more
- Htr1f: (TS23, RNA in situ) PMID:16602821; (TS28, RT-PCR); 2 more
- Htr2a: (TS28, RNA in situ) PMID:16602821; (TS23, RNA in situ) PMID:16602821; 1 more
- Htr2b: (TS28, RNA in situ) PMID:16602821; (TS28, RT-PCR); 1 more
- Htr2c: (TS28, RT-PCR)
- Htr3a: (TS28, RT-PCR); (TS23, RNA in situ) PMID:16602821; 1 more
- Htr4: (TS28, RNA in situ) PMID:16602821; (TS23, RNA in situ) PMID:16602821
- Htr5a: (TS28, RNA in situ) PMID:16602821; (TS28, RT-PCR); 1 more
- Htr5b: (TS28, RNA in situ) PMID:16602821; (TS28, RT-PCR); 1 more
- Htr7: (TS28, RT-PCR)
- Htra1: (TS26, RT-PCR) PMID:15557215
- Iars1: (TS22, RNA in situ) PMID:14681479
- Iars2: (TS22, RNA in situ) PMID:14681479
- Icam2: (TS23, RNA in situ) PMID:16602821; (TS28, RNA in situ) PMID:16602821
- Id1: (TS28, RT-PCR)
- Id2: (TS22, RNA in situ) PMID:7637581; (TS23, RNA in situ) PMID:21194568; 2 more
- Ide: (TS22, RNA in situ) PMID:14681479
- Idh1: (TS22, RNA in situ) PMID:14681479
- Idh2: (TS22, RNA in situ) PMID:14681479; (TS28, RT-PCR)
- Idh3a: (TS22, RNA in situ) PMID:14681479
- Idh3b (isocitrate dehydrogenase 3 (NAD+) beta): (TS22, RNA in situ) PMID:14681479
- Idh3g: (TS22, RNA in situ) PMID:14681479
- Idi1: (TS22, RNA in situ) PMID:14681479
- Ier5 (immediate early response 5): (TS23, RNA in situ) PMID:16602821; (TS28, RNA in situ) PMID:16602821
- Ifi44: (TS28, RNA in situ) PMID:16602821
- Ifit1: (TS22, RNA in situ) PMID:14681479
- Ifnar1: (TS23, RNA in situ) PMID:16602821; (TS28, RNA in situ) PMID:16602821; 1 more
- Ifngr2: (TS22, RNA in situ) PMID:14681479
- Ift88: (TS28, knock-in reporter) PMID:24194600
- Igdcc3: (TS28, knock-in reporter) PMID:11486040; (TS23, RNA in situ) PMID:16602821; 1 more
- Igf1: (TS28, RNA in situ) PMID:16602821; (TS23, RNA in situ) PMID:16602821; 1 more
- Igf1r: (TS28, RT-PCR)
- Igf2 (insulin-like growth factor 2): (TS28, RT-PCR); (TS22, RNA in situ) PMID:14681479
- Igf2bp1: (TS27, RNA in situ) PMID:16033648
- Igf2bp3: (TS27, RNA in situ) PMID:16033648
- Igf2r (insulin-like growth factor 2 receptor): (TS28, RT-PCR)
- Igfbp2: (TS28, RNA in situ) PMID:16602821; (TS23, RNA in situ) PMID:16602821
- Igfbp5: (TS23, RNA in situ) PMID:16602821; (TS28, RNA in situ) PMID:16602821
- Igfbp7: (TS28, RT-PCR)
- Igfbpl1: (TS24, RNA in situ) PMID:17175204; (TS22, RNA in situ) PMID:14681479; 2 more
- Igh-V7183: (TS28, RT-PCR)
- Igkc: (TS28, RT-PCR)
- Ikzf1: (TS22, RT-PCR) PMID:18799682
- Ikzf4: (TS23, RNA in situ) PMID:16602821; (TS28, RNA in situ) PMID:16602821
- Ikzf5: (TS28, knock-in reporter) PMID:24194600
- Il10rb: (TS22, RNA in situ) PMID:14681479
- Il15: (TS28, RT-PCR) PMID:20021484
- Il15ra: (TS28, RT-PCR) PMID:20021484
- Il2rg: (TS28, RT-PCR)
- Il33 (interleukin 33): (TS28, immunohistochemistry) PMID:24076135
- Il34: (TS28, RT-PCR) PMID:20504948
- Ilf3: (TS27, RNA in situ) PMID:16033648
- Ilk: (TS28, RT-PCR)
- Impdh2: (TS22, RNA in situ) PMID:14681479
- Inka2: (TS24, RNA in situ) PMID:26292052
- Inmt: (TS22, RNA in situ) PMID:14681479
- Inpp5d: (TS22, RNA in situ) PMID:14681479
- Inpp5f: (TS23, RNA in situ) PMID:21424340; (TS24, RNA in situ) PMID:15964807
- Inppl1: (TS22, RNA in situ) PMID:14681479
- Insig2: (TS28, RNA in situ) PMID:16602821; (TS23, RNA in situ) PMID:16602821
- Insl5: (TS28, RT-PCR)
- Insm2: (TS28, RNA in situ) PMID:16602821
- Intu: (TS28, RNA in situ) PMID:16602821; (TS23, RNA in situ) PMID:16602821
- Ip6k1: (TS22, RNA in situ) PMID:14681479
- Ip6k2 (inositol hexaphosphate kinase 2): (TS22, RNA in situ) PMID:14681479
- Ipo8: (TS23, RNA in situ) PMID:16602821; (TS28, RNA in situ) PMID:16602821
- Irak4: (TS23, RNA in situ) PMID:16602821; (TS28, RNA in situ) PMID:16602821
- Ireb2: (TS22, RNA in situ) PMID:14681479
- Irf9: (TS28, RT-PCR)
- Irgm1: (TS28, RT-PCR)
- Irs1: (TS28, RT-PCR)
- Irx3: (TS28, RNA in situ) PMID:16602821; (TS23, RNA in situ) PMID:16602821
- Islr2: (TS22, RNA in situ) PMID:14681479
- Itga2: (TS28, RT-PCR)
- Itga3: (TS28, RT-PCR); (TS23, RNA in situ) PMID:16602821; 2 more
- Itga4: (TS28, RT-PCR); (TS22, RNA in situ) PMID:14681479
- Itga5: (TS28, RT-PCR)
- Itga6: (TS28, RT-PCR)
- Itga7: (TS28, RT-PCR)
- Itgb1: (TS28, RT-PCR); (TS28, RNA in situ) PMID:16602821; 1 more
- Itgb2: (TS28, RT-PCR)
- Itgb4: (TS28, RT-PCR)
- Itgb5: (TS28, RT-PCR); (TS22, RNA in situ) PMID:11936189
- Itm2b: (TS28, RNA in situ) PMID:16602821; (TS23, RNA in situ) PMID:16602821
- Itm2c: (TS28, RNA in situ) PMID:16602821; (TS23, RNA in situ) PMID:16602821
- Itpa: (TS22, RNA in situ) PMID:14681479
- Itsn1: (TS22, RNA in situ) PMID:14681479
- Itsn2: (TS28, RNA in situ) PMID:16602821; (TS23, RNA in situ) PMID:16602821
- Ivd: (TS22, RNA in situ) PMID:14681479
- Jag1 (jagged 1): (TS23, RNA in situ) PMID:16602821; (TS28, RNA in situ) PMID:16602821
- Jag2: (TS28, RNA in situ) PMID:16602821; (TS23, RNA in situ) PMID:16602821
- Jak1: (TS28, RT-PCR)
- Jak2: (TS28, RT-PCR)
- Jak3: (TS28, RT-PCR)
- Jam2: (TS22, RNA in situ) PMID:14681479
- Jarid2: (TS22, RNA in situ) PMID:14681479
- Jmjd6: (TS23, RNA in situ) PMID:16602821; (TS28, RNA in situ) PMID:16602821
- Jph3: (TS28, RNA in situ) PMID:14559359
- Jph4: (TS28, RNA in situ) PMID:14559359; (TS28, RNA in situ) PMID:16602821
- Jun: (TS22, RNA in situ) PMID:14681479; (TS28, RT-PCR)
- Jund: (TS28, RT-PCR)
- Jup: (TS28, RT-PCR)
- Kars1: (TS22, RNA in situ) PMID:14681479
- Kat6a: (TS28, knock-in reporter) PMID:24646517
- Kbtbd3: (TS27, RNA in situ) PMID:15618518
- Kcna3: (TS22, RNA in situ) PMID:34321999
- Kcnab2: (TS28, RT-PCR); (TS28, RNA in situ) PMID:16602821; 1 more
- Kcnab3: (TS28, RNA in situ) PMID:16602821; (TS23, RNA in situ) PMID:16602821
- Kcnc1 (potassium voltage gated channel, Shaw-related subfamily, member 1): (TS28, RT-PCR) PMID:21912965
- Kcnc2: (TS28, RT-PCR) PMID:21912965
- Kcnc3: (TS28, RT-PCR) PMID:21912965
- Kcnc4: (TS28, RT-PCR) PMID:21912965
- Kcnh1: (TS28, RT-PCR)
- Kcnh2: (TS28, RNase protection) PMID:14643686; (TS28, RNA in situ) PMID:14643686
- Kcnh3: (TS28, knock-in reporter) PMID:24194600
- Kcnh5: (TS28, RT-PCR); (TS28, RNA in situ) PMID:16602821
- Kcnh6: (TS28, RNA in situ) PMID:14643686; (TS28, RNase protection) PMID:14643686
- Kcnh7: (TS28, RNase protection) PMID:14643686; (TS28, RNA in situ) PMID:14643686
- Kcnip1: (TS28, RT-PCR) PMID:16112838
- Kcnip2: (TS28, RT-PCR) PMID:16112838
- Kcnip3: (TS28, RT-PCR) PMID:16112838
- Kcnip4: (TS28, RNA in situ) PMID:16602821; (TS28, RT-PCR) PMID:16112838
- Kcnj12: (TS28, RT-PCR)
- Kcnj15: (TS22, RNA in situ) PMID:14681479
- Kcnj2: (TS28, RT-PCR)
- Kcnj3: (TS28, RT-PCR)
- Kcnj4: (TS28, RT-PCR)
- Kcnj5: (TS28, RT-PCR)
- Kcnj6: (TS28, RT-PCR); (TS28, northern) PMID:9721208; 2 more
- Kcnj9: (TS23, RNA in situ) PMID:16602821; (TS28, RT-PCR); 1 more
- Kcnma1: (TS28, RT-PCR)
- Kcnn4: (TS22, RNA in situ) PMID:14681479
- Kcnq2: (TS28, RT-PCR)
- Kctd13 (potassium channel tetramerisation domain containing 13): (TS28, RNA in situ) PMID:16602821
- Kctd18: (TS28, RNA in situ) PMID:16602821
- Kdm1b: (TS22, RNA in situ) PMID:14681479
- Kdm4b (lysine (K)-specific demethylase 4B): (TS28, RNA in situ) PMID:27023172; (TS25, RNA in situ) PMID:27023172; 2 more
- Kdm5c: (TS27, RT-PCR) PMID:31691806
- Kdr: (TS28, RT-PCR)
- Kera (keratocan): (TS23, RNA in situ) PMID:16602821; (TS28, RNA in situ) PMID:16602821
- Khdrbs1: (TS27, RNA in situ) PMID:16033648
- Khdrbs2: (TS27, RNA in situ) PMID:16033648
- Khdrbs3: (TS27, RNA in situ) PMID:16033648
- Khk: (TS28, RNA in situ) PMID:16602821
- Kif11: (TS22, RNA in situ) PMID:14681479
- Kif15: (TS22, RNA in situ) PMID:14681479
- Kif17: (TS28, western) PMID:10846156; (TS28, RNA in situ) PMID:16602821
- Kif18a: (TS28, RNA in situ) PMID:16602821; (TS23, RNA in situ) PMID:16602821
- Kif1a: (TS28, western) PMID:9115736
- Kif1b: (TS23, RNA in situ) PMID:16602821; (TS28, RNA in situ) PMID:16602821
- Kif26a: (TS22, RNA in situ) PMID:41360914; (TS28, RT-PCR) PMID:41360914
- Kif3a: (TS28, western) PMID:9115736
- Kif4: (TS22, RNA in situ) PMID:14681479
- Kif5a: (TS22, RNA in situ) PMID:14681479; (TS28, RNA in situ) PMID:16602821; 1 more
- Kif5b (kinesin family member 5B): (TS22, RNA in situ) PMID:14681479
- Kifc1: (TS22, RNA in situ) PMID:14681479
- Kifc2: (TS22, RNA in situ) PMID:14681479; (TS28, western) PMID:9115736
- Kifc5b: (TS22, RNA in situ) PMID:14681479
- Kirrel3: (TS28, RNA in situ) PMID:15908127; (TS27, RNA in situ) PMID:15908127; 3 more
- Kit (Kit proto-oncogene receptor tyrosine kinase): (TS22, RNA in situ) PMID:14681479; (TS24, immunohistochemistry) PMID:22539416; 2 more
- Kitl: (TS22, RNA in situ) PMID:14681479; (TS25, RNA in situ) PMID:1811937; 1 more
- Kiz: (TS28, RNA in situ) PMID:16602821
- Klc1: (TS28, RNA in situ) PMID:16602821; (TS23, RNA in situ) PMID:16602821
- Klf10: (TS28, RNA in situ) PMID:16602821; (TS23, RNA in situ) PMID:16602821
- Klf13: (TS22, RNA in situ) PMID:14681479
- Klf3: (TS28, RT-PCR)
- Klf7: (TS27, RNA in situ) PMID:15618518
- Klk1b4: (TS28, RNA in situ) PMID:16602821; (TS23, RNA in situ) PMID:16602821
- Klk8: (TS28, RNA in situ) PMID:16602821; (TS23, RNA in situ) PMID:16602821
- Kmt2e: (TS22, RNA in situ) PMID:14681479
- Kpna1: (TS28, RT-PCR)
- Kpna2: (TS22, RNA in situ) PMID:14681479; (TS28, RT-PCR)
- Kpna4: (TS22, RNA in situ) PMID:14681479
- Kras: (TS28, RT-PCR)
- Kremen1: (TS22, RNA in situ) PMID:14681479
- Krit1: (TS28, RNA in situ) PMID:16602821; (TS28, RNA in situ) PMID:12204286
- Krt18: (TS28, RNA in situ) PMID:16602821
- Krt19 (keratin 19): (TS23, RNA in situ) PMID:16602821; (TS28, RNA in situ) PMID:16602821
- Krtap3-3: (TS28, RNA in situ) PMID:16602821; (TS23, RNA in situ) PMID:16602821
- Kyat1: (TS22, RNA in situ) PMID:14681479
- L1cam: (TS22, immunohistochemistry) PMID:1723996; (TS24, immunohistochemistry) PMID:1723996; 1 more
- L3mbtl1: (TS22, RNA in situ) PMID:14681479
- Lalba: (TS22, RNA in situ) PMID:14681479
- Lamb3: (TS23, RNA in situ) PMID:16602821; (TS28, RNA in situ) PMID:16602821; 1 more
- Lamc1: (TS22, RNA in situ) PMID:14681479; (TS28, RNA in situ) PMID:16602821; 1 more
- Lamc3: (TS28, RNA in situ) PMID:16602821
- Lamp2: (TS28, RNA in situ) PMID:16602821; (TS23, RNA in situ) PMID:16602821
- Lancl1: (TS22, RNA in situ) PMID:14681479
- Lap3: (TS22, RNA in situ) PMID:14681479
- Laptm4a: (TS28, RT-PCR)
- Laptm5: (TS28, RT-PCR)
- Larp6: (TS27, RNA in situ) PMID:16033648
- Larp7: (TS27, RNA in situ) PMID:16033648
- Lars1: (TS22, RNA in situ) PMID:14681479
- Lasp1 (LIM and SH3 protein 1): (TS27, RNA in situ) PMID:15618518
- Lats2: (TS28, RT-PCR)
- Ldb1: (TS23, RNA in situ) PMID:16602821; (TS27, RNA in situ) PMID:15618518; 1 more
- Ldha: (TS22, RNA in situ) PMID:14681479
- Ldhb: (TS22, RNA in situ) PMID:14681479
- Ldhc: (TS28, RT-PCR)
- Ldlr (low density lipoprotein receptor): (TS28, western) PMID:21518694; (TS28, RNA in situ) PMID:21518694
- Leng8 (leukocyte receptor cluster (LRC) member 8): (TS28, RNA in situ) PMID:16602821; (TS23, RNA in situ) PMID:16602821
- Lep: (TS28, RT-PCR)
- Lepr: (TS28, RT-PCR); (TS28, RNA in situ) PMID:16602821; 1 more
- Lgals3bp: (TS28, RT-PCR)
- Lgi3: (TS26, RT-PCR) PMID:16545924; (TS28, RT-PCR) PMID:16545924; 1 more
- Lgr5: (TS28, RNA in situ) PMID:9920770
- Lhb: (TS28, RT-PCR)
- Lhx1: (TS28, RNA in situ) PMID:16602821; (TS22, RNA in situ) PMID:14681479; 1 more
- Lhx2 (LIM homeobox protein 2): (TS27, RNA in situ) PMID:15618518; (TS28, RNA in situ) PMID:17329426; 5 more
- Lhx3: (TS23, RNA in situ) PMID:16602821; (TS22, RNA in situ) PMID:14681479; 1 more
- Lhx4: (TS22, RNA in situ) PMID:14681479
- Lhx5: (TS28, RNA in situ) PMID:16602821; (TS24, RNA in situ) PMID:20589911; 3 more
- Lhx6: (TS28, RNA in situ) PMID:16602821; (TS21, RNA in situ) PMID:10393337; 2 more
- Lhx9: (TS22, RNA in situ) PMID:14681479; (TS22, RNA in situ) PMID:17953485; 3 more
- Lig1: (TS22, RNA in situ) PMID:14681479
- Limch1: (TS28, RNA in situ) PMID:16602821
- Limd2: (TS23, RNA in situ) PMID:16602821; (TS28, RNA in situ) PMID:16602821
- Limk1: (TS28, RT-PCR)
- Limk2: (TS22, immunohistochemistry) PMID:16399995
- Lims1: (TS28, RNA in situ) PMID:16602821
- Lingo1 (leucine rich repeat and Ig domain containing 1): (TS23, RNA in situ) PMID:16602821; (TS28, western) PMID:18186492; 2 more
- Lipg: (TS22, RNA in situ) PMID:14681479
- Lix1: (TS28, RNA in situ) PMID:12638132; (TS22, RNA in situ) PMID:14681479
- Llgl1 (LLGL1 scribble cell polarity complex component): (TS27, RNA in situ) PMID:15618518; (TS22, RNA in situ) PMID:14681479
- Lmbr1: (TS28, RT-PCR)
- Lmbr1l: (TS28, RT-PCR)
- Lmf1: (TS26, RT-PCR) PMID:25302068
- Lmnb1 (lamin B1): (TS28, RT-PCR)
- Lmo1: (TS22, RNA in situ) PMID:14681479
- Lmo2: (TS28, northern) PMID:2034676; (TS22, RNA in situ) PMID:14681479
- Lmo4: (TS24, immunohistochemistry) PMID:15805422; (TS27, RNA in situ) PMID:10512198; 1 more
- Lnx2: (TS28, RNA in situ) PMID:11922143
- Lpar1: (TS28, RNA in situ) PMID:30847983; (TS28, RNA in situ) PMID:16602821; 7 more
- Lpar2: (TS28, RNA in situ) PMID:16602821; (TS28, RNA in situ) PMID:30847983; 5 more
